positive regulation of cell cycle process (GO:0090068)
Homo sapiens, miEAA, GO Annotations indirect mature

microRNAs (46):
- hsa-miR-1228-3p
- hsa-miR-1288-5p
- hsa-miR-136-3p
- hsa-miR-183-5p
- hsa-miR-186-5p
- hsa-miR-1909-5p
- hsa-miR-196a-5p
- hsa-miR-2681-3p
- hsa-miR-323b-3p
- hsa-miR-329-3p
- hsa-miR-362-3p
- hsa-miR-3622a-3p
- hsa-miR-3622b-3p
- hsa-miR-3667-3p
- hsa-miR-371b-3p
- hsa-miR-371b-5p
- hsa-miR-373-5p
- hsa-miR-4287
- hsa-miR-4290
- hsa-miR-4299
- hsa-miR-4330
- hsa-miR-4456
- hsa-miR-4490
- hsa-miR-452-3p
- hsa-miR-4685-3p
- hsa-miR-4774-5p
- hsa-miR-505-3p
- hsa-miR-5088-3p
- hsa-miR-5100
- hsa-miR-5189-3p
- hsa-miR-526b-5p
- hsa-miR-548q
- hsa-miR-615-3p
- hsa-miR-616-5p
- hsa-miR-6512-3p
- hsa-miR-6516-3p
- hsa-miR-652-5p
- hsa-miR-670-3p
- hsa-miR-6720-5p
- hsa-miR-6849-3p
- hsa-miR-6865-3p
- hsa-miR-6890-3p
- hsa-miR-766-3p
- hsa-miR-7978
- hsa-miR-8485
- hsa-miR-96-3p
